# long-chain fatty acyl-CoA hydrolase activity

Organism: Sus scrofa
Source: Gene Ontology annotations
Aspect: molecular function
Evidence codes: IBA biological aspect of ancestor; IEA electronic annotation; ISS sequence or structural similarity

Catalysis of the reaction: a long-chain fatty acyl-CoA + H2O = a long-chain fatty acid + CoA + H+. A long-chain fatty acid has an aliphatic tail containing 13 to 22 carbons.

Genes annotated directly (4):
- ACOT11 (acyl-CoA thioesterase 11): enables, IBA
- DESI2 (desumoylating isopeptidase 2): enables, IEA; ISS
- THEM5 (thioesterase superfamily member 5): enables, IBA; IEA
- PLA2G6 (phospholipase A2 group VI): enables, IBA; IEA

Genes annotated directly: enables, IEA (6):
BAAT, HADHA, CLN5, MBLAC2, ACOT8, DESI1

Identifier: GO:0052816
Parent terms: is a fatty acyl-CoA hydrolase activity
